Organism: Mus musculus
Source: miEAA, GO Annotations indirect mature

microRNAs (21):
mmu-miR-105 mmu-miR-129-5p mmu-miR-1894-5p mmu-miR-1896 mmu-miR-1938 mmu-miR-201-5p mmu-miR-207 mmu-miR-291a-3p mmu-miR-294-3p mmu-miR-295-3p mmu-miR-29a-3p mmu-miR-302a-3p mmu-miR-302b-3p mmu-miR-302d-3p mmu-miR-3110-5p mmu-miR-343 mmu-miR-467b-5p mmu-miR-5125 mmu-miR-546 mmu-miR-712-5p mmu-miR-7b-5p

microRNA set: low-density lipoprotein particle mediated signaling (GO:0055096)
